Organism: Homo sapiens
Source: Harmonizome dataset DisGeNET Gene-Disease Associations
Set type: disease
Association: gene-disease associations curated from genetic association studies
Measurement: genetic association by data aggregation from genome-wide association and other genetic association studies

Genes (10):
AHNAK, CALR, HSPD1, MT-CO2, NR3C1, PPP1R14A, PTGS2, SMUG1, SST, TRIM21

Gene set: Cat-Scratch Disease
A primary bacterial infectious disease that results_in infection located_in lymph node, has_material_basis_in Bartonella henselae or has_material_basis_in Bartonella clarridgeiae, which are transmitted_by scratch or bite of a kitten, or transmitted_by contact of animal's saliva with an eye or through broken skin. The infection has_symptom regional lymphadenopathy, has_symptom headache, has_symptom chills, has_symptom backache, and has_symptom abdominal pain. (Human Disease Ontology, DOID_11258)
Link: https://www.disgenet.org/browser/0/1/0/C0007361
